Organism: Mus musculus
Source: DIANA-TarBase v9

Targets supported by HITS-CLIP (1):
- Tab2 (TGF-beta activated kinase 1/MAP3K7 binding protein 2)

microRNA: mmu-miR-5134-5p
